Organism: Homo sapiens
Source: Harmonizome dataset GO Biological Process Annotations
Set type: biological process
Association: gene-biological process associations from curated gene annotations
Measurement: association by literature curation

Genes (10):
- SPR (sepiapterin reductase)
- FAH (fumarylacetoacetate hydrolase)
- TAT (tyrosine aminotransferase)
- GSTZ1 (glutathione S-transferase zeta 1)
- HGD (homogentisate 1,2-dioxygenase)
- QDPR (quinoid dihydropteridine reductase)
- PCBD1 (pterin-4 alpha-carbinolamine dehydratase 1)
- PAH (phenylalanine hydroxylase)
- KYAT1 (kynurenine aminotransferase 1)
- HPD (4-hydroxyphenylpyruvate dioxygenase)

Gene set: l-phenylalanine metabolic process
The chemical reactions and pathways involving L-phenylalanine, the L-enantiomer of 2-amino-3-phenylpropanoic acid, i.e. (2S)-2-amino-3-phenylpropanoic acid. (Gene Ontology, GO_0006558)
Link: http://amigo.geneontology.org/amigo/term/GO:0006558
